Organism: Candida parapsilosis CDC317
Source: Gene Ontology annotations
Aspect: biological process
Evidence codes: IEA electronic annotation

Genes annotated directly (3):
- CPAR2_103040 (uncharacterized protein): acts upstream of or within, IEA
- CPAR2_502520 (membrane insertase): acts upstream of or within, IEA
- CPAR2_601990 (uncharacterized protein): acts upstream of or within, IEA

GO term: mitochondrial respiratory chain complex IV assembly
The aggregation, arrangement and bonding together of a set of components to form respiratory chain complex IV (also known as cytochrome c oxidase) in the mitochondrial inner membrane.
Identifier: GO:0033617
Synonyms: mitochondrial cytochrome c oxidase assembly; mitochondrial cytochrome c oxidase complex assembly
Parent terms: is a respiratory chain complex IV assembly; is a mitochondrial respiratory chain complex assembly
